microRNA set: NXT2
Species: Homo sapiens
Database: miEAA, NPInter mature

microRNAs (49):
hsa-miR-320b, hsa-miR-519a-3p, hsa-miR-3153, hsa-miR-4253, hsa-miR-518e-3p, hsa-miR-1301-3p, hsa-miR-1184, hsa-miR-522-3p, hsa-miR-942-5p, hsa-miR-4304, hsa-miR-1265, hsa-miR-616-3p, hsa-miR-4735-3p, hsa-miR-93-3p, hsa-miR-506-3p, hsa-miR-520c-3p, hsa-miR-1-3p, hsa-miR-126-3p, hsa-miR-4310, hsa-miR-556-3p, hsa-miR-124-3p, hsa-miR-410-3p, hsa-miR-127-3p, hsa-miR-320e, hsa-miR-523-3p,
hsa-miR-3190-5p, hsa-miR-320a-3p, hsa-miR-449c-3p, hsa-miR-320d, hsa-miR-628-3p, hsa-miR-518d-3p, hsa-miR-551b-3p, hsa-miR-3121-3p, hsa-miR-409-3p, hsa-miR-519c-3p, hsa-miR-18b-3p, hsa-miR-518f-3p, hsa-miR-526b-3p, hsa-miR-361-3p, hsa-miR-613, hsa-miR-22-3p, hsa-miR-526a-5p, hsa-miR-206, hsa-miR-633, hsa-miR-9-3p, hsa-miR-519b-3p, hsa-miR-18a-3p, hsa-miR-4429, hsa-miR-320c
